# Hairy cell leukemia

Organism: Homo sapiens
Source: Enrichr library Rare Diseases AutoRIF Gene Lists
Set type: genes associated with a disease
Resource: https://amp.pharm.mssm.edu/geneshot/

Genes (129):
- BAX (BCL2 associated X, apoptosis regulator)
- MTOR (mechanistic target of rapamycin kinase)
- CD68 (CD68 molecule)
- IL6 (interleukin 6)
- CASP8 (caspase 8)
- KY (kyphoscoliosis peptidase)
- CD5 (CD5 molecule)
- HES5 (hes family bHLH transcription factor 5)
- CD27 (CD27 molecule)
- MAP2K1 (mitogen-activated protein kinase kinase 1)
- DCK (deoxycytidine kinase)
- FOS (Fos proto-oncogene, AP-1 transcription factor subunit)
- CD86 (CD86 molecule)
- CD37 (CD37 molecule)
- BCL6 (BCL6 transcription repressor)
- BTK (Bruton tyrosine kinase)
- RUNX1 (RUNX family transcription factor 1)
- HP (haptoglobin)
- MPO (myeloperoxidase)
- PNP (purine nucleoside phosphorylase)
- ECD (ecdysoneless cell cycle regulator)
- IRS1 (insulin receptor substrate 1)
- TG (thyroglobulin)
- CCR5 (C-C motif chemokine receptor 5)
- CD79B (CD79b molecule)
- CD40 (CD40 molecule)
- LIF (LIF interleukin 6 family cytokine)
- CD4 (CD4 molecule)
- MYD88 (MYD88 innate immune signal transduction adaptor)
- HLA-B (major histocompatibility complex, class I, B)
- NOTCH2 (notch receptor 2)
- CSF3R (colony stimulating factor 3 receptor)
- HES1 (hes family bHLH transcription factor 1)
- HLA-C (major histocompatibility complex, class I, C)
- CD33 (CD33 molecule)
- RHOH (ras homolog family member H)
- ABL1 (ABL proto-oncogene 1, non-receptor tyrosine kinase)
- IGHV4-34 (immunoglobulin heavy variable 4-34)
- CCK (cholecystokinin)
- ATM (ATM serine/threonine kinase)
- PIP (prolactin induced protein)
- HLA-A (major histocompatibility complex, class I, A)
- NOTCH1 (notch receptor 1)
- ARID1A (AT-rich interaction domain 1A)
- CD74 (CD74 molecule)
- PDGFRA (platelet derived growth factor receptor alpha)
- IL10 (interleukin 10)
- CNTF (ciliary neurotrophic factor)
- MAG (myelin associated glycoprotein)
- VIM (vimentin)
- KIT (KIT proto-oncogene, receptor tyrosine kinase)
- C6 (complement C6)
- UCHL1 (ubiquitin C-terminal hydrolase L1)
- CD34 (CD34 molecule)
- CXCR3 (C-X-C motif chemokine receptor 3)
- CDA (cytidine deaminase)
- ALK (ALK receptor tyrosine kinase)
- LPL (lipoprotein lipase)
- ITCH (itchy E3 ubiquitin protein ligase)
- CA2 (carbonic anhydrase 2)
- CD44 (CD44 molecule (IN blood group))
- ACP5 (acid phosphatase 5, tartrate resistant)
- ANXA1 (annexin A1)
- CD2 (CD2 molecule)
- STAT3 (signal transducer and activator of transcription 3)
- SRC (SRC proto-oncogene, non-receptor tyrosine kinase)
- ICAM1 (intercellular adhesion molecule 1)
- RAN (RAN, member RAS oncogene family)
- MAL (mal, T cell differentiation protein (MAL blood group))
- CCND1 (cyclin D1)
- IL2 (interleukin 2)
- GPI (glucose-6-phosphate isomerase)
- POR (cytochrome p450 oxidoreductase)
- BCL2 (BCL2 apoptosis regulator)
- CSK (C-terminal Src kinase)
- U2AF1 (U2 small nuclear RNA auxiliary factor 1)
- TNF (tumor necrosis factor)
- TBP (TATA-box binding protein)
- RHO (rhodopsin)
- CD19 (CD19 molecule)
- G6PD (glucose-6-phosphate dehydrogenase)
- CD7 (CD7 molecule)
- SF3B1 (splicing factor 3b subunit 1)
- IL3RA (interleukin 3 receptor subunit alpha)
- MKI67 (marker of proliferation Ki-67)
- CD80 (CD80 molecule)
- RHOA (ras homolog family member A)
- RAC1 (Rac family small GTPase 1)
- C3 (complement C3)
- CD52 (CD52 molecule)
- BRAF (B-Raf proto-oncogene, serine/threonine kinase)
- CXCR5 (C-X-C motif chemokine receptor 5)
- CD38 (CD38 molecule)
- AICDA (activation induced cytidine deaminase)
- NGF (nerve growth factor)
- CD22 (CD22 molecule)
- FAS (Fas cell surface death receptor)
- SOX11 (SRY-box transcription factor 11)
- STAT1 (signal transducer and activator of transcription 1)
- TBX21 (T-box transcription factor 21)
- TK1 (thymidine kinase 1)
- CD24 (CD24 molecule)
- CXCL12 (C-X-C motif chemokine ligand 12)
- NODAL (nodal growth differentiation factor)
- CD1A (CD1a molecule)
- CD28 (CD28 molecule)
- BCR (BCR activator of RhoGEF and GTPase)
- GAN (gigaxonin)
- EGF (epidermal growth factor)
- KLF2 (KLF transcription factor 2)
- CCND3 (cyclin D3)
- FLT3 (fms related receptor tyrosine kinase 3)
- MYC (MYC proto-oncogene, bHLH transcription factor)
- CASP3 (caspase 3)
- CDKN1B (cyclin dependent kinase inhibitor 1B)
- CD14 (CD14 molecule)
- GAL (galanin and GMAP prepropeptide)
- FCRL5 (Fc receptor like 5)
- ADA (adenosine deaminase)
- PTS (6-pyruvoyltetrahydropterin synthase)
- CD200 (CD200 molecule)
- FGF2 (fibroblast growth factor 2)
- DAP (death associated protein)
- POMC (proopiomelanocortin)
- CDC42 (cell division cycle 42)
- CD79A (CD79a molecule)
- CXCR4 (C-X-C motif chemokine receptor 4)
- TP53 (tumor protein p53)
- PIGA (phosphatidylinositol glycan anchor biosynthesis class A)
